Lung_cancer_cell
Homo sapiens, Enrichr library Jensen TISSUES

Set type: genes or proteins expressed in a tissue or cell type
Resource: http://tissues.jensenlab.org/

Genes (103):
KRAS, CCDC167, CEACAM6, AKIRIN2, PCSK7, CCT5, MPP1, HYAL1, KRT6A, EXOSC2, BORCS8-MEF2B, GRSF1, EIF3M, TWF2, RPA1, RTN2, CD99, CCT6A, SUPT16H, TMEM222, CACNA1D, RTN1, APEX2, CXCL8, NAALAD2,
IL15, ATP5F1A, SLC35B2, STK38L, PGBD5, KLHL21, JUP, RPL19, BORCS8, TP53, ANKFY1, SKIC3, RBX1, GET4, C2CD5, LGALS8, KRT6B, TRAPPC2B, RBBP6, PLAUR, HRAS, RPL36, HILPDA, DCUN1D1, HNRNPK,
NUP98, ZG16B, GADD45B, G3BP2, MAP1LC3B, SLC3A2, ITPA, EIF3J, RARG, STC1, FERMT2, RBBP5, TP53I3, FBXL15, AVP, HAUS3, SMOX, AVPR1B, CYBC1, CACNA1A, HDHD2, RPL36AL, ZNF695, CENPBD1P, MVP,
FUBP3, PKM, TRPM6, TMPO, SNAPIN, NRAS, YTHDF2, AVPR2, SSRP1, KRT6C, SLK, TNFRSF11B, RTCB, FXYD3, DCLRE1C, PSMC5, CRELD2, CTC1, RCN2, RIOK1, SAT2, RPL32, TPD52, RNF135, NMNAT2,
SCRIB, UQCC6, LRP1B
